blood vessel diameter maintenance
Macaca mulatta, Gene Ontology annotations

Any process that modulates the diameter of blood vessels.

Identifier: GO:0097746
Synonyms: blood vessel diameter homeostasis; regulation of blood vessel diameter
Parent terms: is a vascular process in circulatory system; is a regulation of tube diameter; part of blood circulation
Child terms with annotated genes: maintenance of blood vessel diameter homeostasis by renin-angiotensin (3); regulation of vasoconstriction (36); vasoconstriction (11); vasodilation (19)
Aspect: biological process
Evidence codes: IEA electronic annotation

Genes annotated directly: involved in, IEA (10):
- AGTR2 (angiotensin II receptor type 2)
- ROCK1 (Rho associated coiled-coil containing protein kinase 1)
- UTS2R (urotensin 2 receptor)
- ADRB2 (adrenoceptor beta 2)
- UTS2 (urotensin 2)
- GCLM (glutamate-cysteine ligase modifier subunit)
- GCLC (glutamate-cysteine ligase catalytic subunit)
- UTS2B (urotensin 2B)
- ADCY6 (adenylate cyclase 6)
- P2RY2 (purinergic receptor P2Y2)

Further genes annotated to more specific terms (61):
A0A1D5R8D2, ADM, ADORA2B, ADRA1A, ADRA1B, ADRA1D, ADRA2A, ADRA2B, ADRA2C, ADRB1, ADRB3, AGT, AGTR1, ATP2B1, AVP, AVPR1A, AVPR1B, AVPR2, BDKRB2, BMPR2, CALHM5, CPS1, DOCK4, DOCK5, DRD1,
EDN1, EDN2, EDN3, EDNRA, EDNRB, F2R, F2RL1, FBN1, FGA, FGB, FGG, GPER1, HRH1, HRH2, HTR1A, HTR1B, HTR1D, HTR2B, HTR7, INS, ITGA4, ITGA9, ITGB1, KCNMA1, KNG1,
MYL9, NOS1, OXGR1, OXTR, PRKG1, RGS2, SERPINF2, SOD1, SVEP1, TBXA2R, ZDHHC21
